lipopeptide binding
Gallus gallus, Gene Ontology annotations

Binding to a lipopeptide, any of a group of organic compounds comprising two or more amino acids linked by peptide bonds and containing a nonprotein group consisting of a lipid or lipids.

Identifier: GO:0071723
Parent terms: is a lipid binding
Child terms with annotated genes: triacyl lipopeptide binding (3)
Aspect: molecular function
Evidence codes: IBA biological aspect of ancestor

Genes annotated directly: enables, IBA (4):
- CD1F (CD1F molecule)
- CD1G (CD1G molecule)
- TLR16 (toll like receptor 16)
- TLR17 (toll like receptor 17)

Further genes annotated to more specific terms (3):
- TLR15 (toll like receptor 15)
- TLR2B (toll like receptor 2B)
- TLR2A (toll like receptor 2A)
